# PALMITIC ACID

Organism: Homo sapiens
Source: Probes & Drugs

Targets (13):
- FFAR1 (free fatty acid receptor 1): agonist; biochemical pActivity 5.3
- FABP4 (fatty acid binding protein 4): inhibitor; biochemical pActivity 6.03
- TLR2 (toll like receptor 2): cellular pActivity 5.3
- HDAC11 (histone deacetylase 11): biochemical pActivity 6.05
- OR51E2 (olfactory receptor family 51 subfamily E member 2): cellular pActivity 8.01
- PPARD (peroxisome proliferator activated receptor delta): biochemical pActivity 5.13
- FABP5 (fatty acid binding protein 5): inhibitor; biochemical pActivity 6.01
- PPARA (peroxisome proliferator activated receptor alpha): biochemical pActivity 5.82; cellular pActivity 4.46
- PPARG (peroxisome proliferator activated receptor gamma): biochemical pActivity 4.52
- PTPN1 (protein tyrosine phosphatase non-receptor type 1): biochemical pActivity 5.06
- ACHE (acetylcholinesterase (Yt blood group)): biochemical pActivity 4.99
- FABP3 (fatty acid binding protein 3): biochemical pActivity 5.58
- FABP2 (fatty acid binding protein 2): biochemical pActivity 5.77
